# KYSE-520

Organism: Homo sapiens
Source: Harmonizome dataset COSMIC Cell Line Gene CNV Profiles
Set type: cell line
Association: gene-cell line associations by copy number variation of gene across cell lines
Measurement: copy number variation by microarray

disease: carcinoma, squamous cell (Cell Line Ontology, CLO_0007136)

High copy number (699):
DEFB127 HECW2 C20orf96 TRIB3 DEFB132 NRSN2 RBCK1 SOX12 TBC1D20 DEFB126 ZCCHC3 DEFB125 DEFB128 DEFB129 STK17B SIGLEC1 SEMA6A FAM110A SLC39A10 PSMF1 RAD21L1 GFRA4 RBBP9 CSNK2A1 SCRT2
SNPH POLR3F TCF15 ATP11A SLC52A3 DNAH7 SDCBP2 SDCBP2-AS1 RSPO4 ADRA1D C20orf202 SEC23B ADAM33 MCF2L-AS1 SMIM26 SRXN1 FKBP1A FKBP1A-SDCBP2 MIR3192 ANGPT4 TMEM74B MAVS MIR103A2 LINC00851 CDC25B
SLC23A2 GULP1 LINC00658 PCNA AP5S1 PCNA-AS1 OVOL2 LOC100289473 SIRPG LOC643406 SIRPD TMEM230 SPEF1 SIRPA PANK2 NSFL1C CDS2 LAMP5 HAO1 MIR103B2 SMOX LINC00654 RASSF2 DZANK1 PROKR2
HSPA12B STK35 GPCPD1 ADISSP MIR561 BMP2 SIRPB2 RNF24 PDYN CENPB TMX4 SNAP25 TMEM239 MRPS26 NDFIP2 MIR3976 NAXD FASTKD5 PAK5 EBF4 SNORD17 SNORD37 PCED1A MGME1 NDUFAF5
UBOX5 CRLS1 SHLD1 NDFIP2-AS1 LINC02167 NOP56 SNORD110 MZT1 SNX5 ESF1 CHGB MCM8 ZNF133 CPXM1 ATRN RNA5SP411 DDRGK1 ITPA OXT AVP RBM26-AS1 IDH3B SEL1L2 RBM26 BORA
SLC4A11 VPS16 DNAAF9 TRMT6 C20orf141 PET117 KAT14 LZTS3 CARS2 MIR1292 GNRH2 BTBD3 TMEM200C FERMT1 UBOX5-AS1 LRRN4 DIS3 PLCB1 ZNF343 NPVF COL4A2-AS1 CYCS SNRPB SNRPB2 RNU6-16P
ANKEF1 RAB20 BFSP1 TMC2 PCSK2 TGM3 TGM6 LINC00526 KLF12 DHX35 SPMIP4 SNAP25-AS1 SACK1D MIR148A SNORD119 LOC339568 HAR1A CHRNA4 MIR4326 YTHDF1 LOC63930 EMILIN3 OTOR NFE2L3 NKAIN4
BIRC7 MIR3196 LPIN3 LAMA1 ZHX3 COL20A1 BHLHE23 PIBF1 MIR124-3 CBX3 SPTLC3 ARFGAP1 HAR1B PLCG1 LRRC30 HNRNPA2B1 LINC00668 ISM1 FLJ16779 LINC00029 KLF5 ISM1-AS1 LOC100192426 SNX10 PPDPF
LOC441204 PRPF6 KIAA0087 TCFL5 SAMD10 HELZ2 LINC02860 THOC1 MAFB FNDC11 GID8 OPRL1 DPH3P1 UCKL1-AS1 DIDO1 ZNF512B C20orf204 PTK6 RGS19 USP14 GMEB2 SLC17A9 ZGPAT MIR647 COLEC12
UCKL1 PTPRM TOP1 EEF1A2 MIR1914 TPD52L2 TASP1 DNAJC5 SOX18 SKAP2 ABHD16B TCEA2 ZBTB46 KCNQ2 SLC2A4RG LIME1 MIR941-1 ROCK1P1 SRMS MIR941-3 ARFRP1 COL9A3 NPBWR2 YDJC CETN1
TNFRSF6B LINC00659 CCDC116 STMN3 DLGAP1-AS3 RTEL1 YPEL1 MRGBP DLGAP1-AS4 LINC00470 OGFR-AS1 CHD6 OGFR RTEL1-TNFRSF6B NTSR1 SPINT3 NEURL2 SDF2L1 TNNC2 SLCO4A1 PPIL2 METTL4 IRS2 WFDC9 WFDC8
ACOT8 YES1 WFDC13 WFDC11 ZSWIM1 UBE2C ZNF335 DNTTIP1 MIR130B SPINT4 SMCHD1 ZSWIM3 PCIF1 TBX1 WFDC3 WFDC6 SPATA25 CLUL1 SEPT5-GP1BB MMP9 MIR301B EPPIN UBE2L3 SNX21 WFDC10B
WFDC10A RTL10 LOC283914 ENOSF1 CBX3P2 PLTP GNB1L TYMS NDC80 EPPIN-WFDC6 CTSA TGIF1 RTN4R TP53TG5 ADCYAP1 DLGAP1-AS1 LSM14B HRH3 PIGT MIR4761 LOC284865 RBPJL ARVCF LOC388849 SDC4
FIGNL1 MIR185 SYS1 WFDC2 PSMA7 MATN4 SS18L1 MYL12A MTG2 MIR1286 MYL12B DBNDD2 LINC00896 TXNRD2 COMT SYS1-DBNDD2 TANGO2 MIR4325 DDC ELMO2 RANBP1 CDH22 ZDHHC8 TMEM191B MIR1306
RIMBP3 TRMT2A ZPBP CD40 TMEM191C MIR1-1 DGCR8 SLPI PTPRT PI4KAP2 SPMIP7 DGCR6L MIR133A2 MIR3618 SPO11 RBM38 SLC12A5 MTRNR2L3 USP41P NCOA5 PI4KAP1 ZNF334 IKZF1 RAE1 MIR1-1HG
MKRN7P CRMA SLC35H1 OCSTAMP ADRM1 OSBPL2 TP53RK MIR3616 POM121L8P CABLES2 WFDC5 SCARNA15 STK4 STK4-DT PI3 MIR5095 RPS21 FAM209B LAMA5 MIR4758 FAM209A MIR4532 KCNS1 SEMG2 ZBP1
GATA5 SLC13A3 SEMG1 PCK1 WFDC12 CTCFL RBBP8NL RTF2 BMP7 GCNT7 SLC2A10 RIMBP3C HIC2 TOMM34 LINC00494 MIR4533 GGT2P RAB22A CIMIP1 MIR1257 ARFGEF2 SYCP2 EDN3 PREX1 KCNB1
AURKA L3MBTL1 ZNF74 TFAP2C MIR646HG PMEPA1 CSE1L SGK2 MIMS2 POM121L7P FAM217B SRSF6 GRB10 PPP1R3D CDH26 CTSZ ZNF831 SNORD12B SNORD12C MYBL2 LOC100506384 NCOA3 SNORD12 NPEPL1 CCN5
ADA PHACTR3 STX16 YWHAB RIMS4 ZFAS1 COBL SCARF2 PRELID3B PTGIS APCDD1L-DT OSER1-DT SLMO2-ATP5E MIR3147 PPP4R1L R3HDML EYA2 OSER1 VAPB KCNK15 LOC100131496 ZMYND8 IFT52 JPH2 KLHL22
CSTF1 APCDD1L TAF4 MED15 NELFCD BCRP2 GNAS DDX27 ZNFX1 ATP5F1E CASS4 LOC100130849 PABPC1L STAU1 TUBB1 GTSF1L UBE2V1 MIR298 SNAP29 MIR3646 SLC9A8 RNF114 TTPAL GDAP1L1 SNAI1
HNF4A PI4KA POM121L4P ZNF716 MIR296 SULF2 FITM2 SLC7A4 GUSBP10 TMEM191A TOX2 DKFZp434L192 PEDS1 B4GALT5 LOC650226 GNAS-AS1 SPATA2 LINC01620 PEDS1-UBE2V1 SERPIND1 P2RX6P THAP7 THAP7-AS1 CEBPB LZTR1
LRRC74BNL SERINC3 PKIG CDH4 P2RX6 MC3R AIFM3 CRKL DPM1 MIR645 PARD6B MIR4283-1 BCAS4 KCNG1 MOCS3 MIR3194 ADNP PSPH NUPR2 SNORA15 SUMF2 PHKG1 CHCHD2 CCT6A POM121L12
RIPOR3 PTPN1 MRPS17 ZNF713 NIPSNAP2 SALL4 ATP9A SEPTIN14 NFATC2 CBLN4 SNORA22 HPVC1 ZFP64 DOK5 VSTM2A MIR4756 CYP24A1 TSHZ2 PFDN4 ZNF217 BCAS1 SUMO1P1 VOPP1 SEC61G LANCL2
EGFR-AS1 EGFR HCN1 SNORA31 PGGT1B CCDC112 TRIM36 TICAM2 CDO1 LOC100130264 SCP2D1 DTD1 FEM1C TMED7-TICAM2 LOC100270804 ARL14EPL LVRN DACH1 SCP2D1-AS1 ATG12 TMED7 COMMD10 LINC00652 AP3S1 MACROD2-AS1
PRNT PRND SLC24A3 PRNP RIN2 JAG1 SLX4IP PTPRA PLCB4 FLRT3 UPB1 ADORA2A-AS1 LOC339593 MKKS SPECC1L ADORA2A POM121L9P GSTT4 GGTLC2 POM121L1P MIR650 VPREB1 SMARCB1 ZNF70 MMP11
CHCHD10 C22orf15 VPREB3 GUSBP11 RGL4 IGLL1 LOC388882 KIF16B DDTL MIF GSTT2 DERL3 SLC2A11 CABIN1 CES5AP1 SUSD2 DDT RRBP1 GGT5 BANF2 ZDHHC8BP DSTN EPB41L3 MIR4317 LINC00667
AKAIN1 ZBTB14 L3MBTL4 LOC648691 PRAME ZNF280A ZNF280B ARHGAP28 COL4A2 COL4A1 IGLL5 RSPH14 FBXW4P1 GNAZ PPM1F TOP3B SEPTIN14P20 RAB36 MYT1 SPRY2 PCMTD2 MACROD2 MAPK1 DUX4 LPIN2
LOC727896 DLGAP1-AS5 EMILIN2 LOC146481 MYOM1 LOC100130700 NSFP1 LRRC37A2 DLGAP1 SNORD5 LRRC37A NSF ARL17A SNORA9 ZNF479 BCR SNORA51 IGHG1 IGHE IGHD ADAM6 FAM30A LINC00226 SNORD112

Low copy number (16):
GAS8-AS1 PRDM7 DRC4 DBNDD1 AFG3L1P GOLGA8B UBE2MP1 SNORD27 PTPRD MIR876 MIR873 LINGO2 GSTT1 GSTTP2 LOC391322 HCG4B
